Organism: Xenopus tropicalis
Source: Alliance of Genome Resources disease annotations
Evidence codes: IEA electronic annotation

Associated genes (10):
- cga (glycoprotein hormones, alpha polypeptide): marker via orthology, IEA based on CGA (Hsa)
- eftud2 (elongation factor Tu GTP binding domain containing 2): marker via orthology, IEA based on EFTUD2 (Hsa)
- LOC100491706 (NACHT, LRR and PYD domains-containing protein 14): implicated via orthology, IEA based on NLRP7 (Hsa)
- LOC108644478 (NACHT, LRR and PYD domains-containing protein 14): implicated via orthology, IEA based on NLRP7 (Hsa)
- mei1 (meiotic double-stranded break formation protein 1): implicated via orthology, IEA based on MEI1 (Hsa)
- mlh1 (mutL homolog 1): implicated via orthology, IEA based on MLH1 (Hsa)
- mmp2 (matrix metallopeptidase 2): marker via orthology, IEA based on MMP2 (Hsa)
- msh2 (mutS homolog 2): marker via orthology, IEA based on MSH2 (Hsa)
- nlrp12 (NACHT, LRR and PYD domains-containing protein 12): implicated via orthology, IEA based on NLRP7 (Hsa)
- pdgfrb (platelet-derived growth factor receptor, beta polypeptide): marker via orthology, IEA based on PDGFRB (Hsa)

Disease: gestational trophoblastic neoplasm
A group of diseases arising from pregnancy that are commonly associated with hyperplasia of trophoblasts (TROPHOBLAST) and markedly elevated human CHORIONIC GONADOTROPIN. They include HYDATIDIFORM MOLE, invasive mole (HYDATIDIFORM MOLE, INVASIVE), placental-site trophoblastic tumor (TROPHOBLASTIC TUMOR, PLACENTAL SITE), and CHORIOCARCINOMA. These neoplasms have varying propensities for invasion and spread.
Identifier: DOID:3590
Synonyms: gestational trophoblastic disease; gestational trophoblastic diseases; gestational trophoblastic neoplasia; gestational trophoblastic neoplasms
Parent terms: is a endometrial cancer; is a trophoblastic neoplasm
